Disease: Angioedema
Species: Homo sapiens
Database: DisGeNET, curated associations
UMLS: C0002994
Class: Pathologic Function

Associated genes (6):
- XPNPEP2 (X-prolyl aminopeptidase 2): score 0.40; CTD; 1 papers
- ALB (albumin): score 0.30; CTD; 1 papers
- HLA-DPB1 (major histocompatibility complex, class II, DP beta 1): score 0.30; CTD; 1 papers
- HLA-DQB1 (major histocompatibility complex, class II, DQ beta 1): score 0.30; CTD; 1 papers
- HLA-DRB1 (major histocompatibility complex, class II, DR beta 1): score 0.30; CTD; 1 papers
- PLAT (plasminogen activator, tissue type): score 0.30; CTD; 3 papers
